Disease: Bagassosis
Species: Homo sapiens
Database: DisGeNET, curated associations
UMLS: C0004681
Class: Disease or Syndrome

Associated genes (14):
- ACAN (aggrecan): score 0.30; CTD; 1 papers
- ATR (ATR checkpoint kinase): score 0.30; CTD; 1 papers
- CA1 (carbonic anhydrase 1): score 0.30; CTD; 1 papers
- CA3 (carbonic anhydrase 3): score 0.30; CTD; 1 papers
- IL4 (interleukin 4): score 0.30; CTD; 1 papers
- MDM4 (MDM4 regulator of p53): score 0.30; CTD; 1 papers
- OVGP1 (oviductal glycoprotein 1): score 0.30; CTD; 1 papers
- PTPRZ1 (protein tyrosine phosphatase receptor type Z1): score 0.30; CTD; 1 papers
- H3-4 (H3.4 histone, cluster member): score 0.30; CTD; 1 papers
- IL27RA (interleukin 27 receptor subunit alpha): score 0.30; CTD; 1 papers
- CDH23 (cadherin related 23): score 0.30; CTD; 1 papers
- TMPRSS3 (transmembrane serine protease 3): score 0.30; CTD; 1 papers
- HS3ST6 (heparan sulfate-glucosamine 3-sulfotransferase 6): score 0.30; CTD; 1 papers
- TICAM1 (TIR domain containing adaptor molecule 1): score 0.30; CTD; 1 papers
